negative regulation of skeletal muscle tissue regeneration
Sus scrofa, Gene Ontology annotations

Any process that stops, prevents, or reduces the frequency, rate or extent of skeletal muscle regeneration.

Identifier: GO:0043417
Synonyms: down regulation of skeletal muscle regeneration; down-regulation of skeletal muscle regeneration; downregulation of skeletal muscle regeneration
Parent terms: is a regulation of skeletal muscle tissue regeneration; is a negative regulation of developmental growth; is a negative regulation of wound healing
Regulates: negatively regulates skeletal muscle tissue regeneration
Aspect: biological process
Evidence codes: IEA electronic annotation

Genes annotated directly (2):
- ABHD17A (abhydrolase domain containing 17A, depalmitoylase): involved in, IEA
- MYOZ1 (myozenin 1): involved in, IEA
